Organism: Mus musculus
Source: miEAA, miRTarBase mature

microRNAs (2):
- mmu-miR-24-3p
- mmu-miR-7b-5p

microRNA set: Snap91
